Organism: Aspergillus nidulans FGSC A4
Source: Gene Ontology annotations
Aspect: biological process
Evidence codes: IBA biological aspect of ancestor; IEA electronic annotation

Genes annotated directly (3):
- cdc48 (AAA family ATPase CDC48): involved in, IEA
- sts1: involved in, IBA; IEA
- ANIA_02238 (putative DnaJ domain protein Psi): involved in, IEA

Further genes annotated to more specific terms (2):
ANIA_10874, ANIA_08258

GO term: nuclear protein quality control by the ubiquitin-proteasome system
A protein quality control pathway that results in the breakdown of misfolded, damaged or unassembled proteins via a mechanism in which the proteins are ubiquitinated, and then targeted to nuclear proteasomes for degradation.
Identifier: GO:0071630
Synonyms: nucleus-associated proteasomal ubiquitin-dependent protein breakdown; nucleus-associated proteasomal ubiquitin-dependent protein catabolism; nucleus-associated proteasomal ubiquitin-dependent protein degradation; ubiquitin-dependent catabolism of misfolded proteins by nucleus-associated proteasome
Parent terms: is a protein quality control for misfolded or incompletely synthesized proteins; is a proteasome-mediated ubiquitin-dependent protein catabolic process; part of cellular response to misfolded protein
Child terms with annotated genes: inner nuclear membrane-associated protein degradation pathway (2)
